Pathway: Common Pathway of Fibrin Clot Formation
Species: Rattus norvegicus
Database: Reactome, Enrichment Map gene sets
Identifier: R-RNO-140875.1
Note: members projected from human orthologs

Genes (20):
Cd177 F10 F13a1 F13b F2 F2r F8 Fga Fgb Fgg Pf4 Proc Procr Pros1 Prtn3 Serpina5 Serpinc1 Serpind1 Serpine2 Thbd
